# PMC10536768__F4

Organism: Homo sapiens
Source: Harmonizome dataset PFOCR Pathway Figure Associations 2024
Set type: pathway
Association: protein-pathway associations extracted from figures in published literature
Measurement: association by literature curation

Innate Immune Response to Viral Vectors in Gene Therapy (Pathway Figure Optical Character Recognition, )

Genes (7):
CGAS, IFNAR1, IRF3, IRF7, MYD88, TLR3, TRAF3

Study: PMC10536768
Link: https://pfocr.wikipathways.org/figures/PMC10536768__F4.html
